TG(14:1(9Z)/20:4(5Z,8Z,11Z,14Z)/18:3(6Z,9Z,12Z))
Homo sapiens, Harmonizome dataset HMDB Metabolites of Enzymes

Link: http://www.hmdb.ca/metabolites/HMDB48170
Set type: metabolite
Association: protein-metabolite associations by manual literature curation
Measurement: association by literature curation

Genes (34):
- APOA1 (apolipoprotein A1)
- APOA4 (apolipoprotein A4)
- APOA5 (apolipoprotein A5)
- APOB (apolipoprotein B)
- APOC3 (apolipoprotein C3)
- APOE (apolipoprotein E)
- CD36 (CD36 molecule (CD36 blood group))
- CEL (carboxyl ester lipase)
- CES1 (carboxylesterase 1)
- CETP (cholesteryl ester transfer protein)
- CPT1A (carnitine palmitoyltransferase 1A)
- CPT1B (carnitine palmitoyltransferase 1B)
- CPT2 (carnitine palmitoyltransferase 2)
- DGAT1 (diacylglycerol O-acyltransferase 1)
- DGAT2 (diacylglycerol O-acyltransferase 2)
- LIPA (lipase A, lysosomal acid type)
- LIPC (lipase C, hepatic type)
- LIPE (lipase E, hormone sensitive type)
- LIPF (lipase F, gastric type)
- LIPG (lipase G, endothelial type)
- LPL (lipoprotein lipase)
- MGLL (monoglyceride lipase)
- MOGAT1 (monoacylglycerol O-acyltransferase 1)
- MOGAT2 (monoacylglycerol O-acyltransferase 2)
- MOGAT3 (monoacylglycerol O-acyltransferase 3)
- MTTP (microsomal triglyceride transfer protein)
- P4HB (prolyl 4-hydroxylase subunit beta)
- PLB1 (phospholipase B1)
- PNLIP (pancreatic lipase)
- PNLIPRP1 (pancreatic lipase related protein 1)
- PNLIPRP2 (pancreatic lipase related protein 2 (gene/pseudogene))
- PNPLA3 (patatin like domain 3, 1-acylglycerol-3-phosphate O-acyltransferase)
- PNPLA4 (patatin like domain 4, phospholipase and triacylglycerol lipase)
- SLC27A1 (solute carrier family 27 member 1)
